Gene set: GOMF_VOLTAGE_GATED_CALCIUM_CHANNEL_ACTIVITY_INVOLVED_IN_REGULATION_OF_CYTOSOLIC_CALCIUM_LEVELS
Species: Homo sapiens
Database: MSigDB 2026.2.Hs, GO molecular function
Description: voltage-gated calcium channel activity involved in regulation of cytosolic calcium levels
Exact source: GO:0099511

Members (5):
CACNA1A, CACNA1D, CACNB2, CACNB4, TSPOAP1
